DGIdb Drug Targets 2026
Organism: Homo sapiens
Source: Harmonizome
Sets of proteins targeted by drugs by data aggregation

## SIR1-365
Genes: RIPK1

## GALANIN(1-12)
Genes: GALR2

## JNJ-40068782
Genes: GRM2

## COMPOUND 1 [PMID: 31477924]
Genes: DDR2, DDR1

## TBO-FILGRASTIM
Genes: CSF3R, ERBB2

## E163
Genes: PTGS1, PTGS2

## VARESPLADIB
Genes: PLA2G10, PLA2G5, PLA2G2A

## BMS-963272
Genes: MOGAT2

## COMPOUND 21 [PMID: 24900635]
Genes: RIPK1

## IMMUNOMODULATORY OLIGONUCLEOTIDE HYB2055
Genes: TLR9

## EXISULIND
Genes: PDE5A, CBX1, CYP1A2

## HYDROXYLAMMONIUM CHLORIDE
Genes: KDM4E

## OXYGEN THERAPY
Genes: EDN1

## GAL-(K)4
Genes: GALR1, GALR2

## BRUCINE N-OXIDE
Genes: CHRM5, CHRM4, CHRM2, CHRM3, CHRM1

## LATANOPROST
A prostaglandin Falpha that is the isopropyl ester prodrug of latanoprost free acid. Used in the treatment of open-angle glaucoma and ocular hypertension. (Chemical Entities of Biological Interest Ontology, CHEBI_6384)
Genes: PTGFR

## .ALPHA.1-PROTEINASE INHIBITOR HUMAN
Genes: ELANE

## ANTI-ILT7 ANTIBODY
Genes: LILRA4

## BETA-DEFENSIN 4A
Genes: CCR6

## T2328
Genes: TACR1

## Α-DENDROTOXIN
Genes: KCNA6

## MEDI-565
Genes: CEACAM5, CD3G, CD3E

## RECOMBINANT INTERLEUKIN-1-ALPHA
Genes: EPO

## BMS-779788
Genes: NR1H2

## CGP 23996
Genes: SSTR4, SSTR1, SSTR3, SSTR5, SSTR2

## OMBURTAMAB I-131
Genes: CD276

## ORIC-533
Genes: NT5E

## SNAP 37889
Genes: GALR3, GALR2

## MAB 3E3 [PMID: 22483115]
Genes: DDR1

## PANCURONIUM BROMIDE
Genes: CHRNG, CHRND, CHRNE, CHRNB1, CHRNA1, RAD52

